Organism: Homo sapiens
Source: Enrichr library lncHUB lncRNA Co-Expression
Set type: genes whose expression correlates most with the named gene across public RNA-seq samples
Resource: https://amp.pharm.mssm.edu/lnchub/

Genes (100):
- ABCB1 (ATP binding cassette subfamily B member 1)
- AGRP (agouti related neuropeptide)
- AKR1B1 (aldo-keto reductase family 1 member B)
- ALAS1 (5'-aminolevulinate synthase 1)
- ALKAL2 (ALK and LTK ligand 2)
- AMHR2 (anti-Mullerian hormone receptor type 2)
- ANKDD1A (ankyrin repeat and death domain containing 1A)
- AS3MT (arsenite methyltransferase)
- ASB4 (ankyrin repeat and SOCS box containing 4)
- ASH2L (ASH2 like, histone lysine methyltransferase complex subunit)
- ATP2B3 (ATPase plasma membrane Ca2+ transporting 3)
- BORCS7-ASMT (BORCS7-ASMT readthrough (NMD candidate))
- C2CD2 (C2 calcium dependent domain containing 2)
- CCDC69 (coiled-coil domain containing 69)
- CCN3 (cellular communication network factor 3)
- CIMIP2B (ciliary microtubule inner protein 2B)
- CLRN1 (clarin 1)
- CTNNAL1 (catenin alpha like 1)
- CYB5B (cytochrome b5 type B)
- CYP11A1 (cytochrome P450 family 11 subfamily A member 1)
- CYP11B1 (cytochrome P450 family 11 subfamily B member 1)
- CYP11B2 (cytochrome P450 family 11 subfamily B member 2)
- CYP17A1 (cytochrome P450 family 17 subfamily A member 1)
- CYP21A2 (cytochrome P450 family 21 subfamily A member 2)
- DHCR24 (24-dehydrocholesterol reductase)
- EBP (EBP cholestenol delta-isomerase)
- EDA (ectodysplasin A)
- FDX1 (ferredoxin 1)
- FDXR (ferredoxin reductase)
- FLYWCH2 (FLYWCH family member 2)
- FOXO4 (forkhead box O4)
- GRAMD1B (GRAM domain containing 1B)
- GRPEL1 (GrpE like 1, mitochondrial)
- GSTA3 (glutathione S-transferase alpha 3)
- GSTA4 (glutathione S-transferase alpha 4)
- HDHD3 (haloacid dehalogenase like hydrolase domain containing 3)
- HMGCR (3-hydroxy-3-methylglutaryl-CoA reductase)
- HSD3B2 (hydroxy-delta-5-steroid dehydrogenase, 3 beta- and steroid delta-isomerase 2)
- HSPA9 (heat shock protein family A (Hsp70) member 9)
- HSPD1 (heat shock protein family D (Hsp60) member 1)
- HSPE1 (heat shock protein family E (Hsp10) member 1)
- HSPE1-MOB4 (HSPE1-MOB4 readthrough)
- IDI1 (isopentenyl-diphosphate delta isomerase 1)
- ING2 (inhibitor of growth family member 2)
- INHA (inhibin subunit alpha)
- JAZF1 (JAZF zinc finger 1)
- KCNA4 (potassium voltage-gated channel subfamily A member 4)
- KCNK3 (potassium two pore domain channel subfamily K member 3)
- KLHDC8B (kelch domain containing 8B)
- LDLR (low density lipoprotein receptor)
- LONP1 (lon peptidase 1, mitochondrial)
- LSS (lanosterol synthase)
- MAMSTR (MEF2 activating motif and SAP domain containing transcriptional regulator)
- MAP3K15 (mitogen-activated protein kinase kinase kinase 15)
- MC2R (melanocortin 2 receptor)
- MGARP (mitochondria localized glutamic acid rich protein)
- MMAB (metabolism of cobalamin associated B)
- MOB4 (MOB family member 4, phocein)
- MRAP (melanocortin 2 receptor accessory protein)
- MSMO1 (methylsterol monooxygenase 1)
- MVD (mevalonate diphosphate decarboxylase)
- MVK (mevalonate kinase)
- NDUFC1 (NADH:ubiquinone oxidoreductase subunit C1)
- NPTX2 (neuronal pentraxin 2)
- NR0B1 (nuclear receptor subfamily 0 group B member 1)
- NR5A1 (nuclear receptor subfamily 5 group A member 1)
- NSDHL (NAD(P) dependent 3-beta-hydroxysteroid dehydrogenase NSDHL)
- PAPSS2 (3'-phosphoadenosine 5'-phosphosulfate synthase 2)
- PEG3 (paternally expressed 3)
- PELO (pelota mRNA surveillance and ribosome rescue factor)
- PLBD2 (phospholipase B domain containing 2)
- POR (cytochrome p450 oxidoreductase)
- PPIF (peptidylprolyl isomerase F)
- PRKACA (protein kinase cAMP-activated catalytic subunit alpha)
- REXO1 (RNA exonuclease 1 homolog)
- RMDN2 (regulator of microtubule dynamics 2)
- RUNDC3B (RUN domain containing 3B)
- SCARB1 (scavenger receptor class B member 1)
- SERPINA5 (serpin family A member 5)
- SH3BP5 (SH3 domain binding protein 5)
- SIGLEC11 (sialic acid binding Ig like lectin 11)
- SIRT4 (sirtuin 4)
- SLC23A2 (solute carrier family 23 member 2)
- SLC8B1 (solute carrier family 8 member B1)
- SMIM10L2A (small integral membrane protein 10 like 2A)
- SOAT1 (sterol O-acyltransferase 1)
- SPMIP5 (sperm microtubule inner protein 5)
- SRRM3 (serine/arginine repetitive matrix 3)
- STAR (steroidogenic acute regulatory protein)
- SULT2A1 (sulfotransferase family 2A member 1)
- TAFA4 (TAFA chemokine like family member 4)
- TBX3 (T-box transcription factor 3)
- TM7SF2 (transmembrane 7 superfamily member 2)
- TMEM120A (transmembrane protein 120A)
- TMEM52 (transmembrane protein 52)
- UBE2B (ubiquitin conjugating enzyme E2 B)
- WHRN (whirlin)
- ZDHHC19 (zDHHC palmitoyltransferase 19)
- ZNF275 (zinc finger protein 275)
- ZNF836 (zinc finger protein 836)

Set: C1QTNF1-AS1
